# decreased splicing of mRNA introns with nonconsensus cis-splicing sequences

Organism: Schizosaccharomyces pombe
Source: PomBase single-locus phenotype annotations

A cellular process phenotype in which the occurrence of mRNA splicing via the spliceosome of introns that have one or more deviations from optimal cis-splicing sequences is decreased. Nonconsensus features may include a longer distance between the branch point and 3' splice site, lacking a polypyrimidine tract, or use of alternative 5' splice sites.

Genes whose perturbation gives this phenotype (1):
- pht1 (histone H2A.Z-like protein Pht1): pht1delta (deletion, transcript expression level) PMID:28446597; pht1delta (deletion, quantitative PCR) PMID:28446597

Identifier: FYPO:0007199
Synonyms: decreased mRNA splicing, via spliceosome, introns with nonconsensus cis-splicing sequences; decreased nuclear mRNA splicing, via spliceosome, introns with nonconsensus cis-splicing sequences; decreased splicing of mRNA introns with nonconsensus cis-splicing sequences during vegetative growth; reduced splicing of mRNA introns with nonconsensus cis-splicing sequences
Parent terms: is a decreased mRNA splicing, via spliceosome, intron-specific
